Gene set: abnormal hippocampus morphology
Species: Mus musculus (genes given as human orthologs)
Database: Harmonizome dataset MPO Gene-Phenotype Associations
Description: any structural anomaly of the deep lying structure of the cerebrum involved with memory storage and spatial navigation (Mammalian Phenotype Ontology, MP_0000807)
Link: http://www.informatics.jax.org/searches/Phat.cgi?id=MP:0000807
Set type: phenotype
Association: gene-phenotype associations from phenotyping studies of knockout mice
Measurement: association by various assays depending on phenotype

Genes (227):
ABCB1, ABI2, AGT, AGTPBP1, AGTR2, AK8, AKT3, AP3M2, APC2, APOE, ARL4D, ARL6, ARPC3, ARSG, ARX, ATAT1, ATP1A3, ATP7A, BAD, BASP1, BBS1, BBS2, BBS4, BCAN, BCL2L11,
BDNF, BID, BRD7, C1QA, CACNG2, CACNG8, CADM1, CAV1, CD81, CDK5, CDK5R1, CDK5RAP2, CDKN1B, CERS2, CERS6, CHD7, CHL1, CHN2, CIT, CKB, CLCN3, CLCN7, CLN3, CLSTN3, COL4A1,
COMMD3-BMI1, CPAP, CPEB3, CPLX2, CR1L, CRMP1, CSF1, CSPG4, CST3, CTNNA2, CTNNB1, CTNND1, CXCR4, DAB1, DCX, DFFA, DGCR8, DGKB, DLG4, DMRTA2, DPYSL4, DUSP3, DYRK1A, EFHC1, EFNA3,
EHMT1, EIF4EBP2, EMX2, EPG5, EPM2A, FABP7, FKRP, FMR1, FOXC1, FOXG1, FSHR, FUS, FYN, FZD9, GABBR2, GABRA5, GAL, GDI1, GIT2, GLI3, GRIA2, HDAC2, HPCA, HSD11B1, HSF2,
HTT, ID4, INPP4A, ISLR2, ITSN1, JAM3, KALRN, KCNA1, KCNJ6, KCNQ3, KIF14, KIF1B, KIF2A, KLF7, KLK8, L1CAM, LDLR, LEF1, LGI1, LHX2, LHX5, LHX6, LIMK1, LMNB2, LMX1A,
LRP8, LRRK2, LRRTM1, LRRTM4, LYST, MAN2B1, MAN2C1, MANBA, MAP1B, MAP2, MAPK8IP3, MAPT, MBD1, MBOAT7, MDK, MECP2, MKKS, MT3, MYCBP2, NCAM1, NDEL1, NEUROD1, NEUROG2, NFIA, NFIB,
NFIX, NOS3, NPAS3, NPC1, NR2E1, NR4A3, NRP1, NRP2, OLIG3, OTX1, PAFAH1B1, PEX7, PLCB1, PLXNA2, PLXNA3, PLXNA4, POMGNT1, POMK, POU1F1, POU3F3, PPARGC1A, PPP1R9B, PPP3CA, PPT1, PRKAB1,
PRKN, PRNP, PSAP, PSEN1, PTPN6, PURA, RELN, RERE, RGS2, RPS7, SEMA3F, SEMA6A, SEMA6B, SHANK1, SLC12A6, SLC1A2, SLC2A8, SLC30A3, SMARCAL1, SNAP25, SOCS7, SOD2, SOX11, SP4, SS18L1,
ST8SIA2, STAM, STAMBP, STON2, SUZ12, SYN1, SYNGAP1, THRA, TLR3, TMEM67, TNR, TP73, TPH2, TRIB2, TRIO, TUBA1A, UBE3B, USP14, VAC14, VANGL2, YWHAE, ZBTB18, ZBTB20, ZDHHC17, ZIC3,
ZIC5, ZNF423
